NUP49
Saccharomyces cerevisiae, YeastEnrichr library PPI Hubs BioGRID 2018

Set type: interaction partners of the named gene

Genes (51):
CRM1, HHT2, KAP104, IKS1, PRE8, CCR4, CIN4, ISW1, NUP84, KAP120, SSB2, SSA2, MLP2, AKL1, SAC3, LSM7, SEN1, CDC37, SNN1, NUP116, NSP1, SSB1, COG6, NUP170, NUP192,
KAP95, HHT1, NUP57, NUP49, ARX1, PSE1, RMT2, LSM8, MLP1, NUP133, SRP1, NIC96, CMK1, DHH1, NUP120, SSA1, MTW1, KAP123, NUP145, MTR10, MSN5, NUP157, PAB1, POM152, NUP85,
NUP2
